Organism: Mus musculus (genes given as human orthologs)
Source: Harmonizome dataset MPO Gene-Phenotype Associations
Set type: phenotype
Association: gene-phenotype associations from phenotyping studies of knockout mice
Measurement: association by various assays depending on phenotype

Genes (11):
ADAM19, CHD7, CITED2, ECE1, EPHA3, ERBB2, ERBB3, ERBB4, NFATC1, PDPN, TBX2

Set: decreased atrioventricular cushion size
smaller than normal mounds of embryonic connective tissue that bulge into the fetal atrioventricular canal (Mammalian Phenotype Ontology, MP_0000301)
Link: http://www.informatics.jax.org/searches/Phat.cgi?id=MP:0000301
